NAD+ nucleosidase activity
Rattus norvegicus, Gene Ontology annotations

Catalysis of the reaction: NAD+ + H2O = ADP-D-ribose + nicotinamide + H+.

Identifier: GO:0003953
Synonyms: beta-NAD(+) glycohydrolase activity; diphosphopyridine nucleosidase activity; DPNase activity; NAD glycohydrolase activity; NAD nucleosidase activity; NAD(+) glycohydrolase activity
Parent terms: is a hydrolase activity, hydrolyzing N-glycosyl compounds
Aspect: molecular function
Evidence codes: IBA biological aspect of ancestor; IEA electronic annotation; ISO sequence orthology; ISS sequence or structural similarity

Genes annotated directly (4):
- Art2b (ADP-ribosyltransferase 2b): enables, IEA
- Art5 (ADP-ribosyltransferase 5): enables, ISO
- Sarm1 (sterile alpha and TIR motif containing 1): enables, IEA; IBA; ISO
- Siral1 (SIR2 antiphage like 1): enables, ISS; ISO
